Disease: Occipital myelomeningocele
Species: Homo sapiens
Database: DisGeNET, all sources
UMLS: C4024912
Class: Disease or Syndrome

Score 0.1 to 0.3 (9):
- ARVCF (ARVCF delta catenin family member)
- COMT (catechol-O-methyltransferase)
- GP1BB (glycoprotein Ib platelet subunit beta)
- RREB1 (ras responsive element binding protein 1)
- TBX1 (T-box transcription factor 1)
- HIRA (histone cell cycle regulator)
- UFD1 (ubiquitin recognition factor in ER associated degradation 1)
- SEC24C (SEC24 homolog C, COPII component)
- JMJD1C (jumonji domain containing 1C)
